# rno00980 Metabolism of xenobiotics by cytochrome P450

Organism: Rattus norvegicus
Source: miEAA, miRWalk Pathways mature

microRNAs (2):
rno-miR-290, rno-miR-292-5p
